# Pancreas_Levy05_114genes

Organism: Homo sapiens
Source: GeneSigDB
Tissue: Pancreas
Study organism: Human
Platform: Affymetrix human genome U133 (HG-U133A and HG-133B)
Source paper: PMID 16135802, Table11

TABLE 1. Summary of Smad4 dependency of genes regulated by TGF-ß in HaCaT cellsa a Transcription profiles were analyzed on Affymetrix U133A and B GeneChips  which correspond to about 33 000 well-substantiated human genes. A list of TGF-ß-regulated genes was generated by selecting genes whose signal was increased (up) or decreased (down) by more than twofold in duplicate experiments after 1 h (early target genes) or 6 h (late target genes) of TGF-ß treatment in the HaCaT-TR control cell line. Genes have been scored as Smad4 dependent or independent TGF-ß targets as described in the Materials and Methods. Known TGF-ß target gene products are represented in bold. b Genes which are up-regulated or down-regulated by TGF-ß are annotated \Up\" or \"Down \" respectively. c Target genes for which regulation has been confirmed either by RT-PCR  RNase protection  or Western blot."

Genes (87):
TGM4, GALNT5, GADD45B, RASSF5, RDH10, MASP2, FSTL3, PHACTR3, IRAK2, HS3ST2, BMAL1, LDLR, PTPRB, FOXQ1, IFIT2, FHL2, COPA, SASH1, CLDN8, ID4, ADAM19, ANOS1, LTBP2, DLX2, GLMN,
PCDH7, TGFBR3, ELK3, TAGLN, TIMP3, TGM1, RAB27B, PPFIBP2, ADGRG6, IL1RN, SEMA3C, ID2, CLU, COL4A1, PTHLH, AKT3, IER3, LAMC2, CXCL11, GATA3, SEC14L2, ATF3, JUNB, TNFSF10, PARD6B,
EDN1, SERTAD4, ZNF488, GBP2, NET1, CST6, LIPG, TGFB2, ETS2, LBH, PTGS2, CYP1A1, PAPPA, PBX1, VMP1, FLG, CITED2, RUNX1, TPD52, PRKD2, CHST11, ID3, ANKRD22, DOCK8, ACTN1,
BMP2K, POLR2J2, TBX3, DLC1, IVL, HES1, CLDN1, CLC, SOX4, AMIGO2, RGS2, NAV2
